Amacrine cell, Eye
Homo sapiens, CellMarker 2.0

Cell Ontology: CL:0000561
Papers: Amniotic fluid promotes the appearance of neural retinal progenitors and neurons in human RPE cell cultures. Molecular vision 2013 (PMID 24265548) | Single-nuclei RNA-seq on human retinal tissue provides improved transcriptome profiling. Nature communications 2019 (PMID 31848347) | Multi-species single-cell transcriptomic analysis of ocular compartment regulons. Nature communications 2021 (PMID 34584087)
Tissue: Eye
Condition: normal

Marker genes (4):
- CRABP1 (cellular retinoic acid binding protein 1): reported as CRABPI; experiment (PMID 24265548)
- GAD1 (glutamate decarboxylase 1): experiment (PMID 31848347)
- GAD2 (glutamate decarboxylase 2): experiment (PMID 34584087)
- TFAP2B (transcription factor AP-2 beta): experiment (PMID 34584087)
